Gene list: slc25a4
Species: Homo sapiens
Database: Harmonizome dataset GeneRIF Biological Term Annotations
Description: solute carrier family 25 (mitochondrial carrier; adenine nucleotide translocator), member 4. This gene is a member of the mitochondrial carrier subfamily of solute carrier protein genes. The product of this gene functions as a gated pore that translocates ADP from the cytoplasm into the mitochondrial matrix and ATP from the mitochondrial matrix into the cytoplasm. The protein forms a homodimer embedded in the inner mitochondria membrane. Mutations in this gene have been shown to result in autosomal dominant progressive external opthalmoplegia and familial hypertrophic cardiomyopathy. [provided by RefSeq, Jun 2013] (NCBI Entrez Gene Database, 291)
Set type: biological term
Association: gene-biological term associations from literature-supported statements describing functions of genes
Measurement: association by literature curation

Genes (2):
- OPA1 (OPA1 mitochondrial dynamin like GTPase)
- SLC25A4 (solute carrier family 25 member 4)
